PMC10130049-41419 2023 5769 MOESM8 ESM.xlsx-Sheet1-siYT Down
Homo sapiens, Enrichr library Rummagene signatures

Study: PMC10130049
Set type: gene sets mined from supplementary tables of open-access papers
Resource: https://rummagene.com/

Labelled down (36):
SHOC1, TNFRSF11B, CCN1, TMEM236, F3, YAP1, PDE1C, CPED1, CD177, EDN1, BDNF, IL12A, ANKRD1, MUSK, KIF17, KRT33A, RIMS2, DAW1, FAM24A, NEGR1, FAT3, ADM, SEMA3E, S1PR1, RBM24,
ITGBL1, FAM24B, HAS2, CLIC5, GNG13, PLAC8, ADAMTS1, TGFB2, SNAPC1, ADAMTS6, HOXB8
